Gene list: Premature Menopause
Species: Homo sapiens
Database: Enrichr library DisGeNET
Set type: genes associated with a disease
Resource: https://www.disgenet.org

Genes (151):
AARS2, ACSL6, ACVR2B, ADAMTS16, ADAMTS19, AFF2, AGFG2, AGTR2, AHR, AIRE, AR, BAX, BBS9, BCKDHB, BDNF, BMP15, BMPR2, BRCA1, BRD2, BRSK1, CALCA, CASTOR3P, CD38, CDKN1B, CEP164,
CEP290, CER1, CITED2, CXCL12, CYB5A, CYP19A1, CYP2B6, CYP2C19, CYP7A1, DACH2, DAZL, DBH, DCAF17, DCTN6, DDX3X, DIAPH2, DMC1, DNAI1, EIF2B1, EIF2B2, EIF2B3, EIF2B4, EIF2B5, ESR1, EXO1,
F9, FANCA, FIGLA, FMR1, FMR1-IT1, FOXE1, FOXL2, FOXO1, FOXO3, FOXO4, FSHB, FSHR, GAL, GALT, GDF9, GPR3, HELQ, HFM1, HLA-DRB1, HNF1B, HSD17B4, HTC2, IFI27, IFT54, IGF2R,
IL2, INHA, INVS, IQCB1, KDR, KHDRBS1, KITLG, KRAS, LAMC1, LARS1, LARS2, LEP, LGALS1, LHB, LHX8, LIF, LMNA, MCM8, MIR146A, MIR22, MRC1, MSH4, MSH5, MTHFR, MTRR,
NANOS3, NBN, NOBOX, NOG, NPHP1, NPHP3, NPHP4, NR5A1, NUP107, NXF5, OSR2, PCMT1, PCSK1, PGBD3, PGR-AS1, PGRMC1, PMM2, POF1B, POLG, POMC, POU5F1, PPARG, PRL, PRLR, PSMC3IP,
PSMD9, RGPD2, SALL4, SDCCAG8, SHBG, SHOX, SKP2, SOHLH2, SPIDR, SPO11, STAG3, STS, TAF4B, TCFL5, TG, TGFBR3, TICAM2, TMED7, TMED7-TICAM2, TSC1, TSHB, TYMS, USP9X, WDR19, WT1,
ZNRD2
